ZNF750 (zinc finger protein 750)
Homo sapiens, ChEA3 tissue library, lung

Content: genes co-expressed with the factor in samples of this tissue

Co-expressed genes (300):
ILDR1, NECTIN4, KLF5, CCDC190, GRAMD2B, CDS1, SOWAHB, SDC1, OVOL1, ABCA13, AQP3, ATP2C2, IRF6, SLC44A4, CLDN4, WDR49, GSTA1, GRHL3, ELF3, PLEKHG7, ZBTB7C, TSPAN1, ANKRD65, VWA3B, BICDL2,
GRHL2, CDC50B, TEX26, SPAG6, OMG, NSUN7, C7orf57, SPAG17, PLEKHS1, FMO6P, ZNF474, TMPRSS4, TJP3, PPL, MUC15, KIAA1671, WDR38, CELSR1, MAP3K19, EHF, RSPH4A, SNTN, SGPP2, FUT3, CYB561,
PGLYRP3, PCP4L1, MPZL2, NECTIN1, SPATS1, STOML3, ST6GALNAC1, FOXA1, CYP2F1, CNGA4, LRRC18, AC026348.1, SPINT1, LDLRAD1, ALOX15, TMC4, PLEKHA7, CDC42BPG, LRRC4, ADH7, CYP4X1, ADGB, CIMAP3, ODAD4, SAXO2,
CYP2J2, ATP12A, CAPS, CCDC146, ENPP5, LRRIQ1, DDR1, DRC1, SERPINB3, SERPINI2, ENTPD3, CFAP126, CERS4, DNAI1, ZBBX, PLXNB2, TMPRSS13, DNALI1, CAPSL, DNAI2, TRPV4, F11R, DNAI7, ESRP2, CCDC33,
CCDC60, ANKRD66, NEK10, B4GALNT3, TMEM232, CLCA4, GGT6, RSPH1, FAM216B, CCDC39, DNAH5, GALNT3, WFDC2, CFAP58, STOX1, CFAP77, C6orf118, LRRC46, GJB6, C1orf87, KRT4, ST6GALNAC2, SUSD4, SCNN1A, ARHGAP32,
RIBC1, ODAD2, TEKT1, LRGUK, CIBAR2, PRSS44P, CAMSAP3, RIPK4, ARFGEF3, PRRG4, WFDC6, PAX9, CHST9, GSTA2, C22orf15, C11orf16, JUP, DRC3, APOBEC4, GBP6, PERP, TRIM2, CABCOCO1, EVPL, PATJ,
CFAP43, PRSS8, CCDC17, LAD1, MFSD6L, UBXN10, CFAP70, CLDN1, CFAP52, RORC, CCDC78, PKP1, LRRC71, IVL, NHSL3, STX19, MBIP, EPS8L1, FANK1, FXYD3, MARCHF10, S100A14, PPP1R14C, SNRPCP8, MDH1B,
DNAI3, AK8, ECT2L, TTC9, CGN, MUC4, ABCC5, DCDC2B, OSCP1, RP11-467J12.4, RP11-641C17.3, HOOK1, NFE2L2, KRT16, MYO6, TRAK1, ANK3, MAPK10, IQUB, FAT2, KIAA1217, RP11-419M24.4, RP11-158L12.2, NWD1, GOLPH3L,
TSGA10, RPL23AP50, MUC20P1, CDH26, NET1, CFAP206, SPATA18, DNAJA4, AADACL2, TMEM231, RAB40C, ZMYND10, DSG3, CFAP221, CCDC40, CRACR2B, TET3, TRAJ8, MAPK13, TRMT112P3, CFAP61, RPL38P3, TMPRSS11D, PAK6, SEMA3F,
PTPRZ1, ATP6V0A4, ROPN1L, CFAP44, FRMPD2, IRX5, SACK1E, LRIG1, SLC22A23, RPL36AP55, DRC2, CYP2A13, SLPI, RPL12P43, MS4A8, CFAP91, PLXNB1, CMYA5, EPPK1, PFN1P12, MYO5C, ESRP1, GAREM1, SPAG8, ERICH3,
CNKSR1, RP11-331H2.4, OR1R1, AKAP14, SLC20A2, BEST4, EPPIN-WFDC6, ETV6, ARHGEF5, TACSTD2, SOX2, FAM8A4P, PCDH20, SUB1P4, DNAH12, PPP1R13B, ERBB3, MYO1D, CTC-559E9.13, SHANK2, RP5-926E3.1, GSTA3, LINGO4, DSP, SRD5A3P1,
CFAP263, GDF15, CFAP57, DSC2, CIMIP1, TTC39A, LYPD2, MUC16, TCP11X2, PLEKHB1, BSPRY, LNX1, TMEM45B, PRR15L, CDHR3, NME9, PGLYRP4, CFAP53, RSPH10B, EPN3, DRC10, RP11-361F15.5, RPL23AP16, USP54, MUC20
